# maple syrup urine disease, mild variant

Organism: Homo sapiens
Source: GenCC gene-disease validity submissions

Genes (1):
- PPM1K (protein phosphatase, Mg2+/Mn2+ dependent 1K): limited (autosomal recessive, Ambry Genetics); moderate (autosomal recessive, Ambry Genetics); moderate (autosomal recessive, ClinGen) PMID:17374715 PMID:19411760; limited (unknown, Labcorp Genetics (formerly Invitae)) PMID:19411760 PMID:22912587; 1 more

Identifier: MONDO:0014057
